# TTC22

Organism: Homo sapiens
Source: miEAA, miRTarBase mature

microRNAs (27):
hsa-miR-4726-5p, hsa-miR-4534, hsa-miR-6888-5p, hsa-miR-4755-3p, hsa-miR-194-3p, hsa-miR-665, hsa-miR-6508-3p, hsa-miR-892b, hsa-miR-6851-5p, hsa-miR-4650-5p, hsa-miR-575, hsa-miR-377-5p, hsa-miR-6516-5p, hsa-miR-4802-5p, hsa-miR-8082, hsa-miR-455-3p, hsa-miR-6086, hsa-miR-4662a-5p, hsa-miR-6840-3p, hsa-miR-6858-3p, hsa-miR-4640-5p, hsa-miR-4768-3p, hsa-miR-149-5p, hsa-miR-6499-3p, hsa-let-7a-5p,
hsa-miR-4676-5p, hsa-miR-3689d
